Gene set: GOBP_MEIOTIC_DNA_DOUBLE_STRAND_BREAK_FORMATION
Species: Mus musculus
Database: MSigDB 2026.2.Mm, GO biological process
Description: meiotic DNA double-strand break formation
Exact source: GO:0042138

Members (9):
- Iho1 (interactor of HORMAD1 1)
- Rec114 (REC114 meiotic recombination protein)
- Hormad1 (HORMA domain containing 1)
- Mei4 (meiotic double-stranded break formation protein 4)
- Top6bl (TOP6B like initiator of meiotic double strand breaks)
- Uchl3 (ubiquitin carboxyl-terminal esterase L3 (ubiquitin thiolesterase))
- Ankrd31 (ankyrin repeat domain 31)
- Spo11 (SPO11 initiator of meiotic double stranded breaks)
- Mre11a (MRE11A homolog A, double strand break repair nuclease)
